Leptin and adiponectin
Homo sapiens, miEAA, miRPathDB WikiPathways mature

microRNAs (6):
hsa-miR-1298-5p, hsa-miR-299-3p, hsa-miR-33a-5p, hsa-miR-3690, hsa-miR-4715-3p, hsa-miR-7152-5p
